# PDX1 (pancreatic and duodenal homeobox 1)

Organism: Homo sapiens
Source: ChEA3 tissue library, pancreas
Content: genes co-expressed with the factor in samples of this tissue

Co-expressed genes (300):
PPP1R1A, CD200, ERICH5, CDIP1, MAFB, OLFM2, CNIH2, FAM222A, NEURL1, INSM1, C14orf132, MAP6, KCNK16, LAPTM4A, BACE1, CD99, KCTD8, SYT7, ABCC8, NEUROD1, GLT8D2, FAM174B, SCG3, NEO1, APLP1,
MXRA7, RTL5, C1QL1, CIROZ, MAGEL2, GAD2, HADH, CASR, TMEM63C, UBXN4, SLC25A34, EDARADD, KIF5C, GLP1R, CD63, KLHDC8A, SCGN, SALL2, PGRMC2, FOXA2, NDN, MEIS2, TMEM59, TMEM37, ZBED3,
LRRTM3, TSPAN12, NDFIP1, SLC29A4, REM2, CD81, FFAR1, TSPAN2, GNAS, CDH22, NKX6-1, DNALI1, SMAD9, ENTPD3, EFNB3, CRELD1, ATP6AP1, TCAF1, SMPD1, MAN1C1, PLCXD3, WSCD2, CELF3, HHATL, PTGDR2,
SEZ6L2, UBE2QL1, SGCB, RTN4RL1, UCHL1, ERO1B, TOLLIP, ZNF204P, PCDHA6, INS-IGF2, TCERG1L, GABARAP, RAP1GAP2, DACH1, KCNJ11, NRSN2, CRMP1, BMPR1AP1, SCAMP5, APH1B, RBP4, SMIM18, CYB5R1, PDIA3, IGSF1,
CBLN4, WNT4, ATP6AP2, SLC16A12, SNRPN, ATP2A3, EPCAM, GALNT8, NKX2-2, MAPRE3, ROBO2, OLIG3, SCARB2, GPR142, RBP1, GRIK5, ITM2B, HEPACAM2, ISL1, MAN1A1, APPL2, ITM2C, SST, AMACR, CADM1,
RTN1, ITFG1, PRR18, GLB1, PTPRN, MAGED1, ADGRA1, FANCF, SORT1, GNG4, SAMD11, HAPLN4, SMAD7, TMEM108, SLC30A8, COBL, CXXC5, CRTAC1, TUSC3, SEZ6L, SSBP3, TMEM25, TMEM179, CNMD, VPS37A,
QPCT, ELAVL4, ARNT2, SLC2A2, TSPAN7, ID4, CHST9, KNDC1, SEC11C, PAX6, FUCA1, SYN1, PPP3CB, PLAGL1, BMPR1AP2, CALM1, RASGRF1, ANGEL1, GLRA1, LRFN2, LDLRAP1, EDN3, RAB15, PCDHB15, RASD1,
CDC50A, TERF2IP, FGF14, SLC7A8, PTPRN2, NEFM, DHRS7, WASL, PDE8B, ANKRD65, B3GALT2, CNTN4, KCNH2, TENM3, PEBP1, MORF4L1, UCN3, GLT8D1, TMCC3, CYYR1, RIMKLA, GSTA4, STMN2, CERK, RGS9,
RRAGA, ACVR1B, NPM2, DHRS2, PRRT3, FFAR4, SNAP91, ALPK3, SYT13, BTG3, CFC1, TBL1X, CACNA2D1, PLD3, RAB9B, SLC17A6, SPATA18, TMEM8B, RNF130, C1orf210, PABIR1, VAT1, RCAN2, G6PC2, BMF,
AMPD2, CHST8, TSHZ1, MSI1, GPR148, MARCKS, MAFA, KIRREL3, INA, ARF5, PCSK2, SH3GL2, CAPN13, SLC4A8, H3-3A, ST8SIA3, LRRC73, DIP2C, CTNND2, RNASEK, CLDN7, CPNE4, ELMO1, GNAO1, RGL1,
SLIT1, REEP5, RP11-554D14.2, NRCAM, SCRT1, CMTM4, SYNDIG1L, MYO1D, BEX4, MLXIPL, OCIAD1, NKX6-3, RP11-40A7.2, GNG2, HOOK1, DEUP1, ZSCAN18, SURF4, PRDX2, ANKRD34C, MEGF9, CRB3, ROBO1, ST6GALNAC5, ARMCX3,
IGF2, C2CD5, TCTA, AHCYL1, ATXN7L3B, TMEM64, CTD-3162L10.5, NUDT9, PARM1, ADCY1, IL4, QDPR, CPNE9, YIPF1, MNX1, RAB1A, RASA4, GCK, GRSF1, CHL1, ZFTA, WFS1, WLS, SIK2, YIPF3
